Organism: Mus musculus
Source: Mouse Genome Informatics, Mammalian Phenotype annotations of single-gene genotypes

Genes whose perturbation gives this phenotype (2):
- Cd55 (CD55 molecule, decay accelerating factor for complement): Cd55<tm1Mme>/Cd55<tm1Mme> PMID:12417565; Cd55<tm1Song>/Cd55<tm1Song> PMID:17034582
- Cd59a (CD59a antigen): Cd59a<tm1Bpm>/Cd59a<tm1Bpm> PMID:17034582

Phenotype: increased susceptibility to experimental autoimmune myasthenia gravis
greater likelihood that an organism will develop disease symptoms similar to human myasthenia gravis upon induction with antigens to acetylcholine receptor subunits
Identifier: MP:0004823
Synonyms: decreased resistance to EAMG; decreased resistance to experimental autoimmune myasthenia gravis; increased susceptibility to EAMG
Parent terms: is a increased susceptibility to autoimmune disorder
